# Breast Diffuse Large B-Cell Lymphoma

Organism: Homo sapiens
Source: DisGeNET, all sources
Class: Neoplastic Process

Score below 0.1, mostly text-mined (6):
CD79B IRF4 MKI67 MME MIB1 PWWP3A

UMLS: C1511306
